microRNA set: negative regulation of T cell proliferation (GO:0042130)
Species: Rattus norvegicus
Database: miEAA, GO Annotations indirect mature

microRNAs (12):
rno-miR-150-5p, rno-miR-212-3p, rno-miR-144-3p, rno-miR-145-5p, rno-miR-21-5p, rno-miR-210-5p, rno-miR-26b-5p, rno-miR-26a-5p, rno-miR-216a-5p, rno-miR-351-5p, rno-miR-132-3p, rno-miR-21-3p
